Seoul virus RNA-dependent RNA polymerase (gene: L)
Homo sapiens, Enrichr library Virus-Host PPI P-HIPSTer 2020

Set type: human proteins that interact, or are predicted to interact, with a virus or viral protein
Resource: http://phipster.org/

Genes (43):
STAT3 RB1 B2M TERF2 YWHAE STAT1 XRCC1 APP LIG4 TERF1 YWHAQ BRCA1 ATM PAXIP1 NEDD8 SQSTM1 SRC YWHAZ RBL1 MDM2 HSPA4 YWHAG PFAS YWHAB SFN
YWHAH UBC FN1 NBN GRB2 ECT2 ESR1 BARD1 EP300 BAG3 EZR PARP1 HSPA5 HSPA8 MSN UBD XPO1 SUMO2
